microRNA set: dynactin binding
Species: Mus musculus
Database: miEAA, miRPathDB GO Molecular function mature

microRNAs (1):
mmu-miR-16-5p
